Organism: Homo sapiens
Source: miEAA, miRWalk GO mature

microRNAs (102):
- hsa-miR-605-5p
- hsa-miR-100-5p
- hsa-miR-1260b
- hsa-miR-26a-5p
- hsa-miR-34a-5p
- hsa-miR-20b-5p
- hsa-miR-145-5p
- hsa-miR-200a-3p
- hsa-miR-7-5p
- hsa-miR-24-3p
- hsa-miR-374a-5p
- hsa-miR-144-3p
- hsa-miR-485-5p
- hsa-miR-25-3p
- hsa-miR-378a-3p
- hsa-miR-150-5p
- hsa-miR-125b-5p
- hsa-miR-345-5p
- hsa-miR-520h
- hsa-miR-30d-5p
- hsa-miR-608
- hsa-miR-96-5p
- hsa-miR-27a-3p
- hsa-miR-302a-3p
- hsa-miR-19b-3p
- hsa-miR-372-3p
- hsa-miR-124-3p
- hsa-miR-572
- hsa-miR-208a-3p
- hsa-miR-26b-5p
- hsa-miR-221-3p
- hsa-miR-519a-3p
- hsa-miR-942-5p
- hsa-miR-505-5p
- hsa-miR-9-5p
- hsa-miR-302b-3p
- hsa-miR-299-5p
- hsa-miR-98-5p
- hsa-miR-93-5p
- hsa-miR-204-5p
- hsa-miR-224-5p
- hsa-miR-146a-5p
- hsa-miR-433-3p
- hsa-let-7b-5p
- hsa-miR-125a-5p
- hsa-miR-17-5p
- hsa-miR-10b-5p
- hsa-miR-654-3p
- hsa-miR-520a-3p
- hsa-miR-141-3p
- hsa-miR-30a-3p
- hsa-miR-324-5p
- hsa-miR-612
- hsa-miR-1-3p
- hsa-miR-214-3p
- hsa-miR-363-3p
- hsa-miR-20a-5p
- hsa-miR-519b-3p
- hsa-miR-298
- hsa-miR-28-5p
- hsa-miR-519e-3p
- hsa-miR-106b-5p
- hsa-miR-503-5p
- hsa-let-7f-5p
- hsa-miR-92b-3p
- hsa-miR-142-5p
- hsa-miR-21-5p
- hsa-miR-657
- hsa-let-7d-5p
- hsa-miR-155-5p
- hsa-miR-590-5p
- hsa-miR-16-5p
- hsa-miR-182-5p
- hsa-miR-146b-3p
- hsa-miR-520b-3p
- hsa-miR-92a-3p
- hsa-let-7a-5p
- hsa-miR-519c-3p
- hsa-miR-18a-5p
- hsa-miR-222-3p
- hsa-miR-639
- hsa-miR-454-3p
- hsa-miR-153-3p
- hsa-miR-423-3p
- hsa-miR-19a-3p
- hsa-miR-504-5p
- hsa-miR-132-3p
- hsa-miR-106b-3p
- hsa-miR-519d-3p
- hsa-miR-208b-3p
- hsa-miR-802
- hsa-miR-380-5p
- hsa-miR-615-3p
- hsa-miR-106a-5p
- hsa-miR-30a-5p
- hsa-miR-130b-3p
- hsa-miR-146b-5p
- hsa-miR-1229-3p
- hsa-miR-515-3p
- hsa-miR-335-5p
- hsa-miR-15a-5p
- hsa-miR-1285-3p

microRNA set: GO2000379 positive regulation of reactive oxygen species metabolic process
